ductal carcinoma in situ
Mus musculus, Alliance of Genome Resources disease annotations

A breast carcinoma in situ that is characterized by being non-invasive, not having spread outside of the duct into the surrounding breast tissue, has material basis in abnormally proliferating cells, derives from epithelial cells.

Identifier: DOID:0060074
Synonyms: DCIS; ductal breast carcinoma in situ; Intraductal Carcinoma; intraductal carcinomas; noninfiltrating intraductal carcinoma; noninfiltrating intraductal carcinomas
Parent terms: is a breast carcinoma in situ; is a Ductal Carcinoma
Child terms with annotated genes: mammary Paget's disease (1)
Evidence codes: IEA electronic annotation

Associated genes (60):
- Akr1c12 (aldo-keto reductase family 1, member C12): marker via orthology, IEA based on AKR1C3 (Hsa)
- Akr1c13 (aldo-keto reductase family 1, member C13): marker via orthology, IEA based on AKR1C3 (Hsa)
- Akr1c14 (aldo-keto reductase family 1, member C14): marker via orthology, IEA based on AKR1C3 (Hsa)
- Akr1c18 (aldo-keto reductase family 1, member C18): marker via orthology, IEA based on AKR1C3 (Hsa)
- Akr1c19 (aldo-keto reductase family 1, member C19): marker via orthology, IEA based on AKR1C3 (Hsa)
- Akr1c20 (aldo-keto reductase family 1, member C20): marker via orthology, IEA based on AKR1C3 (Hsa)
- Akr1c21 (aldo-keto reductase family 1, member C21): marker via orthology, IEA based on AKR1C3 (Hsa)
- Akr1c6 (aldo-keto reductase family 1, member C6): marker via orthology, IEA based on AKR1C3 (Hsa)
- Akr1cl (aldo-keto reductase family 1, member C-like): marker via orthology, IEA based on AKR1C3 (Hsa)
- Ang (angiogenin, ribonuclease, RNase A family, 5): marker via orthology, IEA based on ANG (Hsa)
- Ang2 (angiogenin, ribonuclease A family, member 2): marker via orthology, IEA based on ANG (Hsa)
- Ang3 (angiogenin, ribonuclease A family, member 3): marker via orthology, IEA based on ANG (Hsa)
- Ang4 (angiogenin, ribonuclease A family, member 4): marker via orthology, IEA based on ANG (Hsa)
- Ang5 (angiogenin, ribonuclease A family, member 5): marker via orthology, IEA based on ANG (Hsa)
- Ang6 (angiogenin, ribonuclease A family, member 6): marker via orthology, IEA based on ANG (Hsa)
- Anxa1 (annexin A1): marker via orthology, IEA based on ANXA1 (Hsa)
- Ar (androgen receptor): marker via orthology, IEA based on AR (Hsa)
- Areg (amphiregulin): marker via orthology, IEA based on AREG (Hsa)
- Bcl2 (B cell leukemia/lymphoma 2): marker via orthology, IEA based on BCL2 (Hsa)
- Birc5 (baculoviral IAP repeat-containing 5): marker via orthology, IEA based on BIRC5 (Hsa)
- Bnip3 (BCL2/adenovirus E1B interacting protein 3): marker via orthology, IEA based on BNIP3 (Hsa)
- Brca1 (breast cancer 1, early onset): marker via orthology, IEA based on Brca1 (Rno)
- Brca2 (breast cancer 2, early onset): implicated via orthology, IEA based on BRCA2 (Hsa) | marker via orthology, IEA based on Brca2 (Rno)
- Casp6 (caspase 6): marker via orthology, IEA based on CASP6 (Hsa)
- Ccnd1 (cyclin D1): marker via orthology, IEA based on CCND1 (Hsa)
- Ccnd2 (cyclin D2): implicated via orthology, IEA based on CCND2 (Hsa)
- Cdkn1a (cyclin dependent kinase inhibitor 1A): marker via orthology, IEA based on CDKN1A (Hsa)
- Erbb2 (erb-b2 receptor tyrosine kinase 2): marker via orthology, IEA based on ERBB2 (Hsa)
- Erbb3 (erb-b2 receptor tyrosine kinase 3): marker via orthology, IEA based on ERBB3 (Hsa)
- Erbb4 (erb-b2 receptor tyrosine kinase 4): marker via orthology, IEA based on ERBB4 (Hsa)
- Flt1 (FMS-like tyrosine kinase 1): marker via orthology, IEA based on FLT1 (Hsa)
- Fosl1 (fos-like antigen 1): marker via orthology, IEA based on FOSL1 (Hsa)
- Hif1a (hypoxia inducible factor 1, alpha subunit): marker via orthology, IEA based on HIF1A (Hsa)
- Hoxb13 (homeobox B13): implicated via orthology, IEA based on HOXB13 (Hsa)
- Klk10 (kallikrein related-peptidase 10): marker via orthology, IEA based on KLK10 (Hsa)
- Mmp2 (matrix metallopeptidase 2): marker via orthology, IEA based on MMP2 (Hsa)
- Mmp9 (matrix metallopeptidase 9): marker via orthology, IEA based on MMP9 (Hsa)
- Notch4 (notch 4): implicated via orthology, IEA based on NOTCH4 (Hsa)
- Pak2 (p21 (RAC1) activated kinase 2): implicated via orthology, IEA based on PAK2 (Hsa)
- Pgr (progesterone receptor): marker via orthology, IEA based on PGR (Hsa)
- Prkca (protein kinase C, alpha): marker via orthology, IEA based on PRKCA (Hsa)
- Ptges (prostaglandin E synthase): marker via orthology, IEA based on PTGES (Hsa)
- Ptgs2 (prostaglandin-endoperoxide synthase 2): marker via orthology, IEA based on PTGS2 (Hsa)
- Ptk2 (PTK2 protein tyrosine kinase 2): marker via orthology, IEA based on PTK2 (Hsa)
- Rb1 (RB transcriptional corepressor 1): marker via orthology, IEA based on RB1 (Hsa)
- Rela (Rela proto-oncogene, NFKB subunit): implicated via orthology, IEA based on RELA (Hsa)
- Socs1 (suppressor of cytokine signaling 1): marker via orthology, IEA based on SOCS1 (Hsa)
- Socs2 (suppressor of cytokine signaling 2): marker via orthology, IEA based on SOCS2 (Hsa)
- Socs3 (suppressor of cytokine signaling 3): marker via orthology, IEA based on SOCS3 (Hsa)
- Src (src proto-oncogene, non-receptor tyrosine kinase): implicated via orthology, IEA based on SRC (Hsa)
- St14 (suppression of tumorigenicity 14 (colon carcinoma)): marker via orthology, IEA based on ST14 (Hsa)
- Stat5a (signal transducer and activator of transcription 5A): marker via orthology, IEA based on STAT5A (Hsa)
- Tert (telomerase reverse transcriptase): marker via orthology, IEA based on TERT (Hsa)
- Tff1 (trefoil factor 1): marker via orthology, IEA based on TFF1 (Hsa)
- Timp2 (tissue inhibitor of metalloproteinase 2): marker via orthology, IEA based on TIMP2 (Hsa)
- Timp4 (tissue inhibitor of metalloproteinase 4): marker via orthology, IEA based on TIMP4 (Hsa)
- Top2a (topoisomerase (DNA) II alpha): marker via orthology, IEA based on TOP2A (Hsa)
- Trp53 (transformation related protein 53): marker via orthology, IEA based on TP53 (Hsa)
- Tymp (thymidine phosphorylase): marker via orthology, IEA based on TYMP (Hsa)
- Vegfa (vascular endothelial growth factor A): marker via orthology, IEA based on VEGFA (Hsa)
